Disease: Decreased peristalsis
Species: Homo sapiens
Database: DisGeNET, all sources
UMLS: C0232475
Class: Finding

Score 0.1 to 0.3 (6):
- ACTG2 (actin gamma 2, smooth muscle)
- MYH11 (myosin heavy chain 11)
- MYLK (myosin light chain kinase)
- RAD21 (RAD21 cohesin complex component)
- SLC35A2 (solute carrier family 35 member A2)
- LMOD1 (leiomodin 1)
